# type i diabetes mellitus

Organism: Homo sapiens
Source: Harmonizome dataset KEGG Pathways
Set type: pathway
Association: protein-pathway associations from curated pathways
Measurement: association by literature curation

A subtype of DIABETES MELLITUS that is characterized by INSULIN deficiency. It is manifested by the sudden onset of severe HYPERGLYCEMIA, rapid progression to DIABETIC KETOACIDOSIS, and DEATH unless treated with insulin. The disease may occur at any age, but is most common in childhood or adolescence.. Diabetes mellitus characterized by insulin deficiency, sudden onset, severe hyperglycemia, rapid progression to ketoacidosis, and death unless treated with insulin. The disease may occur at any age, but is most common in childhood or adolescence.|An autoimmune disease of endocrine system and is_a diabetes mellitus that results from autoimmune destruction of insulin-producing beta cells of the pancreas. (Experimental Factor Ontology, EFO_0001359)

Genes (44):
CD28, CD80, CD86, CPE, FAS, FASLG, GAD1, GAD2, GZMB, HLA-A, HLA-B, HLA-C, HLA-DMA, HLA-DMB, HLA-DOA, HLA-DOB, HLA-DPA1, HLA-DPB1, HLA-DQA1, HLA-DQA2, HLA-DQB1, HLA-DQB2, HLA-DRA, HLA-DRB1, HLA-DRB3,
HLA-DRB4, HLA-DRB5, HLA-E, HLA-F, HLA-G, HSPD1, ICA1, IFNG, IL12A, IL12B, IL1A, IL1B, IL2, INS, LTA, PRF1, PTPRN, PTPRN2, TNF

Link: http://www.genome.jp/kegg/pathway/hsa/hsa04940.html
